Organism: Caenorhabditis elegans
Source: WormBase phenotype annotations

Genes whose perturbation gives this phenotype (12):
- unc-2 (Voltage-dependent calcium channel type A subunit alpha-1): (allele) WBPaper00029404
- tir-1 (ADP-ribosyl cyclase/cyclic ADP-ribose hydrolase;NAD(+) hydrolase tir-1;Sterile alpha and TIR motif-containing protein 1): (allele) WBPaper00029404
- unc-36 (Voltage-dependent calcium channel unc-36): (allele) WBPaper00029404
- C01G10.20: (allele) WBPaper00029404
- unc-43 (Calcium/calmodulin-dependent protein kinase II association-domain domain-containing protein;Calcium/calmodulin-dependent protein kinase type II): (allele) WBPaper00029404
- nsy-4 (Clc-like protein): (allele) WBPaper00029404
- lin-59 (putative histone-lysine N-methyltransferase lin-59): (allele) WBPaper00038390
- lim-6 (LIM/homeobox protein lim-6): (allele) WBPaper00038390
- inx-19 (Innexin-19): (allele) WBPaper00029404
- lsy-27 (Zinc finger protein lsy-27): (allele) WBPaper00038390
- C25D7.19: (allele) WBPaper00029404
- unc-76 (MitMem_reg domain-containing protein;UNC-76): (allele) WBPaper00029404

Further genes annotated to more specific terms (39):
- C55B7.13 (ncRNA)
- nsy-1 (Mitogen-activated protein kinase kinase kinase nsy-1;mitogen-activated protein kinase kinase kinase)
- lsy-12 (Histone acetyltransferase lsy-12)
- bkip-1 (BK channel Interacting Protein)
- daf-11 (Receptor-type guanylate cyclase daf-11;guanylate cyclase)
- unc-37 (Transcription factor unc-37)
- fozi-1 (Formin-homology and zinc finger domains protein 1)
- lsy-22 (STI1 domain-containing protein)
- lsy-6 (ncRNA)
- rbbp-5 (Retinoblastoma-binding protein homolog 5)
- R03C1.6 (ncRNA)
- unc-44 (AO66 ankyrin;Ankyrin-2;Trans-sialidase;UNC-44;ZU5 domain-containing protein)
- slo-1 (BK channel;Calcium-activated potassium channel slo-1)
- odr-1 (guanylate cyclase)
- unc-104 (Kinesin-like protein unc-104)
- sax-5
- lsy-2 (Zinc finger protein lsy-2)
- slo-2 (RCK N-terminal domain-containing protein)
- C32C4.16 (uncharacterized protein)
- die-1 (C2H2-type domain-containing protein)
- che-1 (C2H2-type domain-containing protein;Transcription factor che-1)
- C08F8.10 (ncRNA)
- pct-1 (Cyclin-dependent kinase 17)
- egl-2 (Potassium voltage-gated channel protein eag)
- 21ur-15583 (ncRNA)
- sek-1 (Dual specificity mitogen-activated protein kinase kinase sek-1)
- olrn-1 (G_PROTEIN_RECEP_F1_2 domain-containing protein)
- tax-4 (Cyclic nucleotide-gated channel)
- nhr-67 (Nuclear hormone receptor family member nhr-67)
- lin-49 (Protein lin-49)
- ceh-36 (Homeobox protein ceh-36)
- vab-3 (Paired box protein 6 homolog)
- lsy-20
- nsy-7 (Transcription factor nsy-7)
- tax-2 (Cyclic nucleotide-binding domain-containing protein)
- mdss-1 (Recep_L_domain domain-containing protein)
- sax-3 (Protein sax-3)
- cog-1 (Homeobox domain-containing protein)
- unc-33 (Amidohydrolase-related domain-containing protein;Protein unc-33)

Phenotype: loss of left right asymmetry
Bilaterally symmetric cell fail to acquire specific left-right asymmetric properties such as L/R specific cell position, cell death or gene expression.
Identifier: WBPhenotype:0001512
Parent terms: is a cell fate specification variant
Child terms with annotated genes: loss of asymmetry ASE (22); loss of asymmetry AWC (31)
